Organism: Mus musculus
Source: Alliance of Genome Resources disease annotations
Evidence codes: IEA electronic annotation

Associated genes (1):
- Erlin2 (ER lipid raft associated 2): implicated via orthology, IEA based on ERLIN2 (Hsa)

Disease: hereditary spastic paraplegia 18A
A hereditary spastic paraplegia 18 that has material basis in heterozygous mutation in the ERLIN2 gene on chromosome 8p11.
Identifier: DOID:0070640
Synonyms: autosomal dominant spastic paraplegia 18; autosomal dominant spastic paraplegia 18A; spastic paraplegia 18A; SPG18A
Parent terms: is a autosomal dominant disease; is a hereditary spastic paraplegia 18
